Organism: Homo sapiens
Source: MSigDB 2026.2.Hs, GO biological process

Members (14):
ABCG5, DCANP1, NMU, ABCG8, HAMP, NR1H3, TFF2, STK39, NEUROG1, TIFAB, WNK3, NPSR1, PTGER3, SCT

Set: GOBP_NEGATIVE_REGULATION_OF_DIGESTIVE_SYSTEM_PROCESS
negative regulation of digestive system process
Exact source: GO:0060457
